# inositol metabolic process

Organism: Macaca mulatta
Source: Gene Ontology annotations
Aspect: biological process
Evidence codes: IBA biological aspect of ancestor

The chemical reactions and pathways involving inositol, 1,2,3,4,5,6-cyclohexanehexol, a growth factor for animals and microorganisms.

Genes annotated directly (3):
- A0A5F7ZPL9: involved in, IBA
- IMPA2 (inositol monophosphatase 2): involved in, IBA
- IMPA1 (inositol monophosphatase 1): involved in, IBA

Further genes annotated to more specific terms (2):
- ISYNA1 (inositol-3-phosphate synthase 1)
- MIOX (myo-inositol oxygenase)

Identifier: GO:0006020
Synonyms: inositol metabolism; vitamin Bh metabolic process; vitamin Bh metabolism
Parent terms: is a polyol metabolic process
Child terms with annotated genes: inositol biosynthetic process (3); inositol catabolic process (1)
